HOXB13 (homeobox B13)
Homo sapiens, ChEA3 tissue library, endocrine glands

Content: genes co-expressed with the factor in samples of this tissue

Co-expressed genes (300):
SPATA31A7, SLC17A4, TESPA1, AC004019.10, CTD-2313D3.1, ELOBP1, CD46P1, GS1-542M4.3, RP11-700F16.2, SEMG2, MTCYBP22, CT45A6, RP11-350E12.5, RP11-76H14.2, CIBAR1P1, EEF1A1P27, RP11-42O15.2, RP11-47F1.1, COPS8P2, RP11-363H12.1, RP11-428F18.2, MEIKIN, BTNL2, TSPO2, TRIM10,
CCRL2, RAD17P1, EPB42, ARG1, TRBV5-1, H3C4, CLIC4P1, FTLP15, CA8, AC136612.1, PDCL2, VN1R48P, RHAG, CR1L, HIGD1AP16, HNRNPA1P41, CTC-756D1.1, SLC25A38P1, ABCC13, VWCE, GYPB, GPHA2, DMRTB1, SMIM45, SPTA1,
RPL12P30, FRG1FP, NOL4, RP11-791G16.2, BPGM, RP11-147K6.1, TMCO5B, ESX1, AC005086.1, SERPINI1, PTGES3P3, CRIP3, EFCAB8, SDCBPP3, PHOSPHO1, SMIM5, ACSL6, HBM, IPO8P1, TMCC2, GYPA, AC019129.1, RP11-64D22.1, RP1-102E24.1, PAX4,
RP11-1018J11.1, KLHL34, RP11-347H15.5, RPLP0P7, GPR22, LINC03040, H1-12P, HMBS, SLC22A4, RPL7P24, ACTG1P21, ABCG2, UBBP5, ERICH3, ST6GALNAC1, ELAVL3, CT47A12, NFE2, DYDC2, AC074121.4, TCP11L2, RP11-402J6.3, RP11-270C12.3, HOXB5, CCDC174,
NKPD1, NLRP7, GRAP2, GIP, RP1-99E18.2, IBA57, ICAM4, DPCD, RPL30P4, GAB1, AL031664.1, NDUFB4P11, AIRE, IQCF1, IGSF9, NPM1P39, FTH1P20, ASAH2, AHSP, H2AZP3, POC1B, CASP10, ZCWPW1, PIM1, RP11-134E15.2,
NGDN, ZNF23, ZNF746, DPM2, CLEC3A, ERMAP, LYL1, CISD2, OR8B5P, RSPH9, OAT, MLLT3, SACK1E, CYP1A2, ACTBP1, RP11-82H13.2, HPD, AC007040.11, PACRG, NPM1P25, AC007192.4, SLC8A2, SFT2D3, GSKIP, SMIM1,
SIRT7, RP11-218E15.1, CTD-2568A17.1, FAM182B, DYNC1LI1, AC068522.4, RPL13AP25, VCF2, NPFF, TUBBP6, GPR146, CCNYL2, RPS3AP25, ZNF732, CAGE1, RP11-55K22.2, ZNF560, FECH, TZMP1, USP15, RNF19A, SLC6A9, RP11-364B6.2, SULT1C5P, SOX6,
TNRC18P3, RP11-254A17.1, ARL4AP1, PPIAP31, TMIE, GYPE, RP3-507I15.1, HBQ1, AL513412.1, CTD-3092A11.1, TCEAL6, MARCHF2, RP11-548H18.2, OR4A14P, ACHE, MOSPD1, TTBK1, PABPC3, MAP2K3, SLC4A1, ERICH1, SEPSECS, TMEM200B, BRDT, RP13-492C18.2,
FAM162B, SETD6, MPP1, SDE2, RPL31P11, AC074141.3, ANKRD9, GIPR, GATA1, FLACC1, ZNF534, RP3-468K18.7, CCDC13, CNGB1, NPRL3, NMUR1, USP6, GABARAPL2, DUSP11, RP11-571F15.2, NKD2, PRORY, HERC2P9, CCDC150, AC092155.1,
RENBP, NIM1K, NAP1L6P, FBXO9, ZNF80, ELOA2, ZMYM6, CTC-340A15.1, ANKRD55, OSBP2, RP11-466F5.6, TAT, INTS6L, FRRS1L, CCNDBP1, CCDC66, RPLP1P6, CYP4F62P, ZNF501, ZNF517, F2RL2, SLC1A6, RAB3IL1, ARL4A, DBR1,
TERF2IP, SORBS1, NABP2, DCUN1D1, CYP4X1, ACTL11P, MIGA1, GRIN2B, BMP2K, PPIAL4G, DEPDC4, MBD5, TRAPPC6B, TMEM131L, RP11-597D13.7, CNNM1, MED21, YPEL3, DCAF12, MOB1B, WDR46, MRPL55, GID8, SNRPB2, CDX1,
CATSPERG, CNTD1, RP3-454G6.2, SLC25A37, CGAS, CEP250, H2BC19P, ACSBG1, CEACAM22P, ASB7, CASP8, TRIM23, COL19A1, OTC, ZNRD2, PPP2R2C, CENPS-CORT, TBCEL, CDH8, CCDC38, KSR2, SYNE4, SPRED3, NATD1, BHMT
